# Abnormality of the periventricular white matter

Organism: Homo sapiens
Source: DisGeNET, all sources
Class: Anatomical Abnormality

Score 0.1 to 0.3 (43):
- AMPD2 (adenosine monophosphate deaminase 2)
- CDC42 (cell division cycle 42)
- ERCC8 (ERCC excision repair 8, CSA ubiquitin ligase complex subunit)
- CSF1R (colony stimulating factor 1 receptor)
- CYP27A1 (cytochrome P450 family 27 subfamily A member 1)
- BPTF (bromodomain PHD finger transcription factor)
- KCNQ2 (potassium voltage-gated channel subfamily Q member 2)
- OPA1 (OPA1 mitochondrial dynamin like GTPase)
- PSAP (prosaposin)
- ALDH18A1 (aldehyde dehydrogenase 18 family member A1)
- RAC1 (Rac family small GTPase 1)
- SSR4 (signal sequence receptor subunit 4)
- DEGS1 (delta 4-desaturase, sphingolipid 1)
- DPM2 (dolichyl-phosphate mannosyltransferase subunit 2, regulatory)
- AP4M1 (adaptor related protein complex 4 subunit mu 1)
- LARGE1 (LARGE xylosyl- and glucuronyltransferase 1)
- AP5Z1 (adaptor related protein complex 5 subunit zeta 1)
- DNM1L (dynamin 1L)
- POMT1 (protein O-mannosyltransferase 1)
- AP4B1 (adaptor related protein complex 4 subunit beta 1)
- AP4S1 (adaptor related protein complex 4 subunit sigma 1)
- TREX1 (three prime repair exonuclease 1)
- DDHD2 (DDHD domain containing 2)
- MED13L (mediator complex subunit 13L)
- ATP13A2 (ATPase cation transporting 13A2)
- AP4E1 (adaptor related protein complex 4 subunit epsilon 1)
- RTTN (rotatin)
- GMPPB (GDP-mannose pyrophosphorylase B)
- POMT2 (protein O-mannosyltransferase 2)
- SEPSECS (Sep (O-phosphoserine) tRNA:Sec (selenocysteine) tRNA synthase)
- HIKESHI (heat shock protein nuclear import factor hikeshi)
- RFWD3 (ring finger and WD repeat domain 3)
- VPS11 (VPS11 core subunit of CORVET and HOPS complexes)
- FKRP (fukutin related protein)
- FA2H (fatty acid 2-hydroxylase)
- SPG11 (SPG11 vesicle trafficking associated, spatacsin)
- ATRIP (ATR interacting protein)
- LYRM7 (LYR motif containing 7)
- TBCK (TBC1 domain containing kinase)
- ISCA2 (iron-sulfur cluster assembly 2)
- TSEN54 (tRNA splicing endonuclease subunit 54)
- LAMA1 (laminin subunit alpha 1)
- SUMF1 (sulfatase modifying factor 1)

Score below 0.1, mostly text-mined (2):
IL10, WARS2

UMLS: C2673431
